# NKX2-1 (NK2 homeobox 1)

Organism: Homo sapiens
Source: ChEA3 tissue library, osteoblast
Content: genes co-expressed with the factor in samples of this tissue

Co-expressed genes (300):
GPR179, OR10R3P, TNNI1, GATA5, MYF5, VGLL2, MYOD1, RP11-408E5.4, CYP4F32P, GAGE12C, GAGE12D, MAGEB2, RPL7P3, AC006548.26, AC073464.11, AP000362.1, CASP1P1, CH17-60O17.1, CH17-60O17.4, CTD-2272G21.1, CTD-2526L21.2, CTD-2587H24.4, CTD-2651B20.2, DUX4L10, DUX4L11,
DUX4L14, DUX4L15, ENSAP3, FAM8A3P, FGFR1OP2P1, GKN3P, HBZ, HMGB1P29, IGHV3-42, IGHV3-79, IGLV3-29, IGLV7-46, KRTAP8-2P, LA16C-349E11.1, MGAT2P1, MRPL50P1, MTCO2P4, MYCLP2, NCOR1P3, OR8S21P, PPP1R26P3, PPP1R2P5, RP1-66C13.4, RP11-1149M3.2, RP11-130N24.2,
RP11-16F15.4, RP11-179A10.3, RP11-197B12.1, RP11-294C11.11, RP11-294C11.3, RP11-300I6.5, RP11-366M4.14, RP11-432M8.19, RP11-544M22.3, RP11-636N17.1, RP11-983G14.2, RP4-607J2.1, RPP40P2, SSR1P2, TRBV12-2, TRIM43CP, TRIM51BP, UGT1A5, UNCX, USP17L12, USP17L21, VDAC1P12, VN1R91P, SHD, IRS4,
PAX7, CHRND, RP6-24A23.6, RP11-320N7.1, TAC3, AC006022.4, AF238380.8, FAM166AP1, FGF4, FIGLA, IL6RP1, MS4A13, OR7E83P, RP11-230C9.1, RP5-1100H13.3, RP5-831C21.1, SPIC, TRIM49D1, YY1P1, MEPE, RP1-302G2.5, RAPSN, F13A1, MSTN, C6orf15,
WT1, MYMK, ELAVL2, MYH7, ACTC1, XAGE1A, KCNH2, MYL1, ASB5, NCAPGP2, MYL2, L1CAM, LBX1, MYBPC1, NPY5R, BECN2, UTF1, FNDC5, BPIFA1, SMYD1, POU4F1, GABRA3, ALPK3, ADGRA1, MYOG,
SOX8, TNNT2, CDH15, NOP56P2, HOXB8, CIR1P2, HOXB6, PAGE2, AVPR2, KCNQ2, OR2W3, PRRT4, PRAME, CHRNA1, NGFR, WNT3A, MAGEB6, EPHA7, SFRP5, BEND4, CDX2, HOXB5, LHX6, DUSP9, KLHL41,
UTS2R, SGCA, MNX1, SBK2, MYL11, MYO18B, CAMKV, ACTA1, CAV3, NKX2-4, HS3ST5, SAGE1, DUSP13B, MMP9, CT45A10, RP11-775A1.2, FOXD3, RP11-723C11.2, SOX21, NRAP, KLK8, MAPK15, FLT4, HOXB9, GZMB,
PRR35, HOXB3, DUX4L13, GH2, IGHVII-65-1, FITM1, CKM, MB, SP9, NNAT, TNFRSF13C, TNNC1, ARPP21, XIRP2, HMX1, NES, CBFA2T3, AMH, TCF15, MYBPH, GALNT13, IGFBPL1, GATA4, MAGEA2, KLHL40,
MAGEA1, MYO3A, JPH1, CHRNG, PAGE5, TRIM58, ELMOD1, HOOK1, ARHGAP4, OLIG2, GATM, MUSK, TP73, ACTB, RBFOX1, PITX3, MYF6, MGAT5B, CHRNA4, VASH2, FAM163B, AC079987.2, RP13-26D14.2, TRGV2, NKX3-2,
FXYD6, EN2, MEGF10, RASGRF1, MAGEA4, FGFR4, PRF1, RP11-551L14.8, BMP7, TNNT3, MPO, SFTA3, RP1-85D24.1, LRRC17, LAD1, SMPX, LTK, LHX1, MATK, DOK7, DLL1, CHRNB1, GABRQ, MYCL, COX6A2,
TBX20, LIN28B, NKAIN4, QRFPR, ILF3, HAND1, NKX1-2, FRMPD1, PRDM13, GPC2, TMEM229A, GBX1, FOLR1, CA2, IGKV1OR-2, KCNJ4, LYPD6, OR2T8, CRPP1, RP11-641A6.8, SCGB1C1, TRDV2, BHLHE23, CARD18, GRPEL2P3,
IGHV7-81, IGLC3, NUP210P1, OR2AT2P, OR7E163P, RP11-169D4.4, RP11-273P3.1, RP11-63E5.1, RPL23AP28, TRIM55, WNK2, VSIG2, HBB, MEIOB, NCAM1, HOXB4, COBL, RP11-415I12.2, PRPH, PDX1, NUCKS1, OR4F4, FXYD6-FXYD2, CTD-2318O12.1, ACTN2
